common variable immunodeficiency
Mus musculus, Rat Genome Database disease ontology annotations

An agammaglobulinemia that is characterized by low Ig levels with phenotypically normal B cells that can proliferate but do not develop into Ig-producing cells and that results in insufficient production of antibodies needed to respond to exposure of pathogens.

Identifier: DOID:12177
Synonyms: acquired agammaglobulinemia; acquired hypogammaglobulinemia; common variable agammaglobulinemia; common variable hypogammaglobulinemia; common variable immune deficiency; common variable immunodeficiencies
Parent terms: is a agammaglobulinemia
Child terms with annotated genes: common variable immunodeficiency 1 (3); common variable immunodeficiency 2 (2); common variable immunodeficiency 3 (1); common variable immunodeficiency 4 (1); common variable immunodeficiency 5 (1); common variable immunodeficiency 6 (1); common variable immunodeficiency 7 (2); common variable immunodeficiency 8 (1); common variable immunodeficiency 10 (2); common variable immunodeficiency 11 (1); common variable immunodeficiency 12 (2); common variable immunodeficiency 13 (1); common variable immunodeficiency 14 (1); autoimmune lymphoproliferative syndrome type 3 (1); Common Variable Immunodeficiency 15 (6)
Evidence codes: IAGP association of genotype and phenotype; ISO sequence orthology

Genes annotated directly (16):
- Cd19 (CD19 antigen): ISO from CTD PMID:16672701
- Cd40lg (CD40 ligand): ISO from ClinVar PMID:25741868
- Dclre1c (DNA cross-link repair 1C): ISO PMID:26476407
- H2-Ab1 (histocompatibility 2, class II antigen A, beta 1): ISO PMID:10361244
- Icos (inducible T cell co-stimulator): IAGP from MouseDO; ISO from CTD
- Ikbkg (inhibitor of kappaB kinase gamma): ISO from ClinVar PMID:15229184
- Il21r (interleukin 21 receptor): ISO PMID:18254984
- Mbl2 (mannose-binding lectin (protein C) 2): ISO PMID:10652157
- Nfkb1 (nuclear factor of kappa light polypeptide gene enhancer in B cells 1, p105): ISO from CTD; ISO from ClinVar PMID:25741868
- Nfkb2 (nuclear factor of kappa light polypeptide gene enhancer in B cells 2, p49/p100): IAGP from MouseDO; ISO from CTD
- Pecam1 (platelet/endothelial cell adhesion molecule 1): ISO PMID:22697005
- Rag2 (recombination activating gene 2): ISO from ClinVar PMID:25741868
- Tnfrsf13b (tumor necrosis factor receptor superfamily, member 13b): ISO from CTD; ISO from ClinVar PMID:16007086
- Tnfsf12 (tumor necrosis factor (ligand) superfamily, member 12): ISO from ClinVar PMID:25741868
- Tnfsfm13 (tumor necrosis factor (ligand) superfamily, membrane-bound member 13): ISO from ClinVar PMID:25741868; ISO from ClinVar PMID:28492532
- Ttc7 (tetratricopeptide repeat domain 7): ISO from ClinVar PMID:17576681

Genes annotated directly: ISO from CTD (6):
Cd81, Cr2, Ikzf1, Il21, Ms4a1, Tnfrsf13c

Further genes annotated to more specific terms (11):
- Ret (ret proto-oncogene)
- Lrba (LPS-responsive beige-like anchor)
- Myo9a (myosin IXa)
- Sash3 (SAM and SH3 domain containing 3)
- Rhog (ras homolog family member G)
- Nfkbid (nuclear factor of kappa light polypeptide gene enhancer in B cells inhibitor, delta)
- Pik3ca (phosphatidylinositol-4,5-bisphosphate 3-kinase catalytic subunit alpha)
- Prkcd (protein kinase C, delta)
- Irf2bp2 (interferon regulatory factor 2 binding protein 2)
- Crb2 (crumbs family member 2)
- Sec61a1 (SEC61 translocon subunit alpha 1)
